# dac (dachshund)

Organism: Drosophila melanogaster
Source: GTRD 18.06
Method: at least one ChIP-seq meta-cluster of the factor in the promoter, -1000 to +100 bp from the transcription start site

Bound genes (695):
Ac13E, Ac78C, Acbp1, Acsf2, Adck1, Adk2, Aef1, Alg3, alien, alphaCOP, amon, AMPdeam, Amun, Ank2, AP-2alpha, aph-1, app, APP-BP1, Argk1, Arl1, Art3, aru, AsnS, ASPP, asRNA:CR43243,
asRNA:CR43257, asRNA:CR44114, asRNA:CR44375, asRNA:CR44512, asRNA:CR44892, asRNA:CR45281, asRNA:CR45682, asRNA:CR45827, asRNA:CR45999, asRNA:CR46145, Atat, Atet, Atg17, Atg18a, bab2, Bacc, ball, barc, bbg, bbx, bcd, Bdp1, Bem46, Best1, betaggt-I,
bi, blw, Boot, brat, Brf, brm, brwl, btd, Btk, bves, by, C3G, cact, CadN, cag, CAH3, CAP, CBP, Cdc16, Cds, CenG1A, CG10165, CG10338, CG10383, CG10413,
CG10433, CG10527, CG10555, CG10584, CG10602, CG10628, CG10660, CG10713, CG10747, CG10984, CG11089, CG11151, CG11247, CG11267, CG11309, CG11357, CG11635, CG11723, CG11857, CG11964, CG1208, CG12099, CG12194, CG12316, CG12402,
CG12643, CG1275, CG12768, CG12935, CG12942, CG13016, CG13018, CG13082, CG13204, CG13390, CG13501, CG13631, CG13876, CG13919, CG13921, CG13933, CG14079, CG14100, CG14207, CG14434, CG14968, CG15111, CG15118, CG15390, CG15771,
CG15784, CG1602, CG1607, CG1632, CG1635, CG17075, CG17260, CG17271, CG17294, CG17646, CG17726, CG17778, CG17834, CG1785, CG17896, CG1792, CG17982, CG18128, CG18507, CG18549, CG18622, CG18661, CG1888, CG1907, CG2004,
CG2246, CG2258, CG2608, CG2698, CG2772, CG2816, CG2930, CG3009, CG3032, CG31145, CG31381, CG31638, CG31650, CG31789, CG31808, CG31886, CG32100, CG32115, CG32176, CG32243, CG32369, CG32512, CG3253, CG32767, CG32982,
CG33116, CG33995, CG34038, CG34056, CG34126, CG34221, CG3437, CG34417, CG3552, CG3609, CG3630, CG3655, CG3744, CG3788, CG3842, CG4049, CG42260, CG42268, CG42327, CG42353, CG42360, CG42361, CG42671, CG42693, CG42747,
CG4297, CG43059, CG43293, CG4338, CG43658, CG43783, CG44000, CG44001, CG44838, CG4496, CG4497, CG45064, CG45065, CG4586, CG4593, CG4707, CG4860, CG5098, CG5131, CG5254, CG5535, CG5611, CG5693, CG5757, CG5758,
CG5815, CG5953, CG6106, CG6178, CG6204, CG6330, CG6565, CG6966, CG6983, CG7183, CG7330, CG7601, CG7632, CG7639, CG7668, CG7694, CG7737, CG7789, CG7841, CG7943, CG7988, CG8034, CG8036, CG8079, CG8188,
CG8306, CG8320, CG8353, CG8360, CG8372, CG8531, CG8892, CG9004, CG9147, CG9399, CG9522, CG9662, CG9737, CG9784, CG9815, CG9921, chas, chb, Chd1, chif, CHMP2B, chn, Chro, Cht7, CIA30,
ckn, CLIP-190, cm, cmb, Cnep1r2, CngA, cnn, Coq3, Coq4, Coq7, Cp190, cpo, CR15345, csw, ct, cu, Cyp6a2, Cyt-b5, D19B, deltaCOP, dhd, DhpD, Dic1, dnc, Dp,
Dp1, Dph1, Dpit47, Dpp10, dpr14, dpr20, Drat, ds, Dsp1, DUBAI, Duox, Dus2, Dus3, Dysb, E(z), E23, east, ebi, ed, eIF1, eIF2Bbeta, Eip75B, Eip93F, elav, elm,
Elp5, Elp6, EMC6, Eno, Ent2, Eogt, ERR, Etfb, Fatp2, FBgn0019643, FBgn0028336, FBgn0086031, FBgn0259700, FBgn0260441, FBgn0264816, FBgn0265180, FBgn0265191, Fbw5, Fbxl4, Fem-1, Fer1HCH, Fer2LCH, Fhos, Fkbp14, fliI,
fok, for, fray, frc, Fsn, FucTB, Fur1, fw, fws, fz3, Gapdh2, gb, Gcn5, GCS2beta, Gdap2, GIIIspla2, gish, Gk1, GlcAT-S, Glyp, GNBP3, Golgin97, Gprk2, gro, GstE13,
GstT1, GstT3, GstT4, Gug, hdly, Hers, Hexo2, His2Av, Hk, HmgZ, Hmt4-20, HP6, Hpf1, Hr96, Hrd3, Hs2st, Hsc70-5, Hsp27, imd, Ip6k, Irbp, Irbp18, ITP, jigr1, jing,
Jwa, Kah, Kal1, Karl, Keap1, Klc, klu, Kmn2, l(1)G0320, l(2)34Fd, l(2)gd1, l(3)L1231, Lamtor3, larp, Ldh, lin-52, Lk6, lncRNA:CR31044, lncRNA:CR32636, lncRNA:CR34046, lncRNA:CR34335, lncRNA:CR42794, lncRNA:CR43436, lncRNA:CR43716, lncRNA:CR43949,
lncRNA:CR44091, lncRNA:CR44149, lncRNA:CR44209, lncRNA:CR44222, lncRNA:CR44285, lncRNA:CR44339, lncRNA:CR44537, lncRNA:CR44547, lncRNA:CR44619, lncRNA:CR44651, lncRNA:CR44713, lncRNA:CR44723, lncRNA:CR44810, lncRNA:CR44895, lncRNA:CR44936, lncRNA:CR44985, lncRNA:CR45478, lncRNA:CR45541, lncRNA:CR45645, lncRNA:CR45650, lncRNA:yar, loco, lola, Lon, Lpin,
magu, Mal-A5, mamo, mars, mbl, Mcad, MED15, MED27, MED30, mei-41, Mer, MFS10, mgl, mgr, MICAL-like, mir-2491, mir-2496, mlt, Mnat9, Mon1, moody, mrj, MRP, mRpL23, mRpL24,
mRpL41, mRpS10, mRpS2, mRpS23, mrt, msi, Msp300, mtd, mtgo, mthl1, mthl5, Mtl, mts, Mur2B, Myo10A, NaCP60E, Nadk1a, Naxd, ND-75, ND-ASHI, nebu, Nepl19, Nepl20, ninaG, NK7.1,
numb, Obp99b, Or88a, orb, orb2, org-1, orion, osp, OtopLa, out, p38a, P5CDh1, Pal1, PAN3, papi, par-6, Pde6, pdgy, Pdrg1, Pex10, Pex11ab, ph-d, ph-p, Phf5a, phr6-4,
pico, Piezo, PIG-F, PIG-G, PIG-K, PIG-Q, pigs, Pih1D1, Pld3, PNPase, pnut, PNUTS, pod1, PolD2, Polr2H, Polr3E, Poxm, prage, prtp, psq, Ptp99A, Ptpa, Ptpmeg2, PTPMT1, px,
Pyroxd1, qsm, Rab9Fb, Rack1, RanGAP, RapGAP1, RasGAP1, rau, rdgC, rdx, Reck, Reg-5, Reph, Reps, REPTOR, Rev1, RluA-1, Rme-8, Rnp4F, row, RpL11, RpL17, RpL28, RpL32, RpL41,
RpS10b, RpS19b, RpS20, RpS28b, RpS3A, Rrp40, Rsbp15, Rtnl1, rush, salr, Sarm, sbb, SCaMC, scat, SCOT, sdk, sds22, sea, Sema1a, senju, SerRS, Sesn, Setd3, sff, sgg,
sha, Shc, shep, sick, Sk2, SkpA, sky, sloth1, sloth2, slv, SMC6, smg, Smg5, Smyd3, SNF4Agamma, snoRNA:Irbp-a, snoRNA:Me28S-A774a, snoRNA:Me28S-A774b, snoRNA:Me28S-A982a, snoRNA:Me28S-G3255a, snoRNA:Or-aca5, snoRNA:Or-CD11a, snoRNA:Or-CD11b, snoRNA:Or-CD11c, snoRNA:Psi18S-1295,
snoRNA:Psi18S-1347a, snoRNA:Psi28S-1232, snoRNA:Psi28S-2444, snoRNA:Psi28S-2562, snoRNA:Psi28S-2949, SNRPG, Snx21, Sox14, sp3, spi, spidey, spir, spri, Sptr, Sptz, sqh, Sqor, Ssl1, St2, Stt3A, sty, sut1, svr, swa, Swt1,
Syx4, tai, tamo, tank, Tbcd, Tcs5, Ten-a, TH1, tin, Tina-1, Tmem18, tmod, Top1, Traf6, TRAM, Treh, Trmt6, tRNA:Asp-GTC-1-4, tRNA:Tyr-GTA-1-7, tRNA:Tyr-GTA-1-8, Trp1, TrxT, Try29F, Tsp42El, Tsp5D,
tst, tty, twz, U2af50, Uba2, Ugalt, Uhg4, unc-5, ver, Vha100-2, Vps33B, Wdr37, wkd, wtrw, Xe7, yin, yps, Z600, Zfrp8, ZnT63C
